hereditary spastic paraplegia 93
Caenorhabditis elegans, Alliance of Genome Resources disease annotations

A hereditary spastic paraplegia that has material basis in homozygous or compound heterozygous mutation in the NFU1 gene on chromosome 2p13.

Identifier: DOID:0070645
Synonyms: autosomal recessive spastic paraplegia 93; SPG93
Parent terms: is a autosomal recessive disease; is a hereditary spastic paraplegia
Evidence codes: IEA electronic annotation

Associated genes (1):
- nfu-1 (NFU1 iron-sulfur cluster scaffold homolog, mitochondrial): implicated via orthology, IEA based on NFU1 (Hsa)
